# MP_ALLODYNIA

Organism: Mus musculus
Source: MSigDB 2026.2.Mm, Mammalian Phenotype Ontology

condition in which nonpainful stimuli evoke a pain sensation

Members (15):
Lep Ptgs2 Ighmbp2 Dlg4 Ptgs1 Nos2 Nipsnap1 S100b Grin2a Acp3 Ntn3 Adora1 Avil Mrgpre Serpina3n

Exact source: MP:0003177
